# PMC7418713-media-11.xlsx-WA09 down-regulated-Symbol

Organism: Homo sapiens
Source: Enrichr library Rummagene signatures
Set type: gene sets mined from supplementary tables of open-access papers
Resource: https://rummagene.com/

Labelled down (26):
DNAJC15 COPS9 H4C1 H4C9 H4C16 H4C8 H4C12 APOE H4C15 H4C3 ATP5F1EP2 H4C13 H4C2 HNRNPAB SFRP1 BEX1 ATP5F1E H4C5 H4C4 H4C6 SLIRP BEX2 POLR2L H4C14 RPL22L1
H4C11

Study: PMC7418713
